Organism: Homo sapiens
Source: Harmonizome dataset GO Biological Process Annotations
Set type: biological process
Association: gene-biological process associations from curated gene annotations
Measurement: association by literature curation

Genes (149):
- ABL1 (ABL proto-oncogene 1, non-receptor tyrosine kinase)
- ACSL3 (acyl-CoA synthetase long chain family member 3)
- ADCYAP1R1 (ADCYAP receptor type I)
- AKAP6 (A-kinase anchoring protein 6)
- ANP32B (acidic nuclear phosphoprotein 32 family member B)
- BAK1 (BCL2 antagonist/killer 1)
- BAMBI (BMP and activin membrane bound inhibitor)
- BAX (BCL2 associated X, apoptosis regulator)
- BDKRB1 (bradykinin receptor B1)
- BMP4 (bone morphogenetic protein 4)
- BMPR1A (bone morphogenetic protein receptor type 1A)
- CAMK1 (calcium/calmodulin dependent protein kinase I)
- CAMK4 (calcium/calmodulin dependent protein kinase IV)
- CAPN3 (calpain 3)
- CAV1 (caveolin 1)
- CCL19 (C-C motif chemokine ligand 19)
- CD19 (CD19 molecule)
- CD27 (CD27 molecule)
- CDC50A (cell division cycle 50 P4-ATPase accessory subunit A)
- CDC50B (cell division cycle 50 P4-ATPase accessory subunit B)
- CDH1 (cadherin 1)
- CDK1 (cyclin dependent kinase 1)
- CEMIP (cell migration inducing hyaluronidase 1)
- CHERP (calcium homeostasis endoplasmic reticulum protein)
- CHP2 (calcineurin like EF-hand protein 2)
- CNST (consortin, connexin sorting protein)
- CSF3 (colony stimulating factor 3)
- CXCL10 (C-X-C motif chemokine ligand 10)
- CXCL11 (C-X-C motif chemokine ligand 11)
- CXCL9 (C-X-C motif chemokine ligand 9)
- DAB2 (DAB adaptor protein 2)
- DACT1 (dishevelled binding antagonist of beta catenin 1)
- DMAP1 (DNA methyltransferase 1 associated protein 1)
- DRD1 (dopamine receptor D1)
- ECT2 (epithelial cell transforming 2)
- EDA (ectodysplasin A)
- EDAR (ectodysplasin A receptor)
- EDNRA (endothelin receptor type A)
- EGF (epidermal growth factor)
- EGFR (epidermal growth factor receptor)
- EMD (emerin)
- ERBB4 (erb-b2 receptor tyrosine kinase 4)
- F2 (coagulation factor II, thrombin)
- F2R (coagulation factor II thrombin receptor)
- F2RL3 (F2R like thrombin or trypsin receptor 3)
- FLNA (filamin A)
- GAS6 (growth arrest specific 6)
- GLI3 (GLI family zinc finger 3)
- GPER1 (G protein-coupled estrogen receptor 1)
- GREM1 (gremlin 1, DAN family BMP antagonist)
- GSK3B (glycogen synthase kinase 3 beta)
- HDAC3 (histone deacetylase 3)
- HSP90AB1 (heat shock protein 90 alpha family class B member 1)
- HYAL2 (hyaluronidase 2)
- IGF1 (insulin like growth factor 1)
- IL12B (interleukin 12B)
- IL13 (interleukin 13)
- IL18 (interleukin 18)
- IL18R1 (interleukin 18 receptor 1)
- IL1B (interleukin 1 beta)
- IL23A (interleukin 23 subunit alpha)
- IL6 (interleukin 6)
- IPO5 (importin 5)
- JAK2 (Janus kinase 2)
- JUP (junction plakoglobin)
- KANK1 (KN motif and ankyrin repeat domains 1)
- KHDRBS1 (KH RNA binding domain containing, signal transduction associated 1)
- KPNA1 (karyopherin subunit alpha 1)
- LACRT (lacritin)
- LEP (leptin)
- MAPK14 (mitogen-activated protein kinase 14)
- MAVS (mitochondrial antiviral signaling protein)
- MDM2 (MDM2 proto-oncogene)
- MED1 (mediator complex subunit 1)
- MTMR2 (myotubularin related protein 2)
- NCBP2 (nuclear cap binding protein subunit 2)
- NEDD4 (NEDD4 E3 ubiquitin protein ligase)
- NLRP12 (NLR family pyrin domain containing 12)
- NODAL (nodal growth differentiation factor)
- NPSR1 (neuropeptide S receptor 1)
- OGA (O-GlcNAcase)
- P2RX2 (purinergic receptor P2X 2)
- P2RX3 (purinergic receptor P2X 3)
- P2RX4 (purinergic receptor P2X 4)
- P2RX5 (purinergic receptor P2X 5)
- P2RX7 (purinergic receptor P2X 7)
- PARP1 (poly(ADP-ribose) polymerase 1)
- PDCD5 (programmed cell death 5)
- PDPK1 (3-phosphoinositide dependent protein kinase 1)
- PIK3R1 (phosphoinositide-3-kinase regulatory subunit 1)
- PIK3R2 (phosphoinositide-3-kinase regulatory subunit 2)
- PLA2G1B (phospholipase A2 group IB)
- PLCG1 (phospholipase C gamma 1)
- PPP3CA (protein phosphatase 3 catalytic subunit alpha)
- PPP3CB (protein phosphatase 3 catalytic subunit beta)
- PPP3R1 (protein phosphatase 3 regulatory subunit B, alpha)
- PRKACA (protein kinase cAMP-activated catalytic subunit alpha)
- PTGS2 (prostaglandin-endoperoxide synthase 2)
- PTPN23 (protein tyrosine phosphatase non-receptor type 23)
- RAB21 (RAB21, member RAS oncogene family)
- RAPGEF3 (Rap guanine nucleotide exchange factor 3)
- RBCK1 (RANBP2-type and C3HC4-type zinc finger containing 1)
- RBPMS (RNA binding protein, mRNA processing factor)
- RHOA (ras homolog family member A)
- RIGI (RNA sensor RIG-I)
- SEC16B (SEC16 homolog B, endoplasmic reticulum export factor)
- SEMA5A (semaphorin 5A)
- SFN (stratifin)
- SFRP2 (secreted frizzled related protein 2)
- SHH (sonic hedgehog signaling molecule)
- SLC51B (SLC51 subunit beta)
- SLC9A1 (solute carrier family 9 member A1)
- SMAD3 (SMAD family member 3)
- SMAD4 (SMAD family member 4)
- SMO (smoothened, frizzled class receptor)
- SNAPIN (SNAP associated protein)
- SNCA (synuclein alpha)
- SORL1 (sortilin related receptor 1)
- SPHK1 (sphingosine kinase 1)
- SRI (sorcin)
- STING1 (stimulator of interferon response cGAMP interactor 1)
- STX18 (syntaxin 18)
- TBC1D20 (TBC1 domain family member 20)
- TCF7L2 (transcription factor 7 like 2)
- TEK (TEK receptor tyrosine kinase)
- TGFB1 (transforming growth factor beta 1)
- TGFB3 (transforming growth factor beta 3)
- TGFBR1 (transforming growth factor beta receptor 1)
- THY1 (Thy-1 cell surface antigen)
- TLR2 (toll like receptor 2)
- TLR3 (toll like receptor 3)
- TLR4 (toll like receptor 4)
- TLR7 (toll like receptor 7)
- TLR9 (toll like receptor 9)
- TNF (tumor necrosis factor)
- TNFRSF1A (TNF receptor superfamily member 1A)
- TNFSF14 (TNF superfamily member 14)
- TPR (translocated promoter region, nuclear basket protein)
- TRIM28 (tripartite motif containing 28)
- TRIP6 (thyroid hormone receptor interactor 6)
- TRPC1 (transient receptor potential cation channel subfamily C member 1)
- TRPC3 (transient receptor potential cation channel subfamily C member 3)
- UACA (uveal autoantigen with coiled-coil domains and ankyrin repeats)
- UBR5 (ubiquitin protein ligase E3 component n-recognin 5)
- WNT3A (Wnt family member 3A)
- XCL1 (X-C motif chemokine ligand 1)
- XPO4 (exportin 4)
- ZIC1 (Zic family zinc finger 1)
- ZPR1 (ZPR1 zinc finger)

Gene list: positive regulation of cytoplasmic transport
Any process that activates or increases the frequency, rate or extent of cytoplasmic transport. (Gene Ontology, GO_1903651)
Link: http://amigo.geneontology.org/amigo/term/GO:1903651
